SPL5 (AT3G15270) (part 1 of 2)
Arabidopsis thaliana, AGRIS AtRegNet

DAP-seq targets, PMID 27203113 (4296):
2-Cys Prx B, 3xHMG-box1, 4CL5, 5PTASE11, 5PTase12, 5PTASE13, A/N-InvB, AAP1, AAS, AAT, ABA3, ABA4, ABCA1, ABCA12, ABCA3, ABCB1, ABCB16, ABCB17, ABCB18, ABCB2, ABCB21, ABCB22, ABCB25, ABCB3, ABCB7,
ABCC10, ABCC14, ABCC2, ABCC4, ABCG13, ABCG19, ABCG22, ABCG28, ABCG3, ABCG35, ABCG37, ABCG4, ABCG6, ABCG7, ABCI14, ABCI8, ABI3, ABI4, ABR1, ACA10, ACA2, ACA4, ACA7, ACA8, ACBP1,
ACBP5, ACC1, ACD32.1, ACD6, ACDO1, ACL, ACR4, ACR7, ACR8, ACS, ACS12, ACS7, ACS8, ACT1, ACT12, ACT4, ADF2, ADS1, ADS2, ADT1, ADT5, AFB5, AFH1, AG, AGB1,
AGC1.5, AGD4, AGD6, AGF1, AGL12, AGL20, AGL21, AGL33, AGL41, AGL42, AGL44, AGL46, AGL6, AGL66, AGL8, AGO1, AGP16, AGP26, AGP4, AGP41, AGT2, AHG1, AHL19, AHL22, AIG1,
AIG2L, AIR9, AK-HSDH II, AK-LYS1, AL1, AL2, ALB3, ALD1, ALDH11A3, ALE1, ALMT1, ALPHA DOX2, ALPHA-SNAP1, ALPHA-SNAP2, ALPHA-VPE, ALY1, AMT1;1, AMT1;3, AMT1;4, AMY2, ANNAT3, ANT, AO1, AOC1, AOC3,
AOS, AOX1A, AOX1B, AP1, AP2, AP3, AP4.3A, APEM9, APG1, APL, APL3, APT4, ARAD1, ARF1, ARF11, ARF20, ARF8, ARF9, ARG1, ARI1, ARI10, ARI14, ARIA, ARPC3, ARR4,
ARR9, ArRABA1h, ASL1, ASL9, ASML2, ASN1, ASN2, ASN3, ASP2, ASPG1, ASY2, AT-HF, AT-HSFB2B, AT-P4H-1, At17.1, AT1G01150, AT1G01180, AT1G01305, AT1G01390, AT1G01450, AT1G01500, AT1G01570, AT1G01710, AT1G01910, AT1G02020,
AT1G02040, AT1G02360, AT1G02405, AT1G02460, AT1G02660, AT1G02681, AT1G02960, AT1G03010, AT1G03022, AT1G03180, AT1G03200, AT1G03250, AT1G03320, AT1G03540, AT1G03730, AT1G03830, AT1G04210, AT1G04280, AT1G04500, AT1G04540, AT1G04590, AT1G04680, AT1G04770, AT1G04850, AT1G05020,
AT1G05030, AT1G05136, AT1G05140, AT1G05205, AT1G05280, AT1G05370, AT1G05510, AT1G05550, AT1G05675, AT1G05700, AT1G05770, AT1G05790, AT1G05805, AT1G05894, AT1G06020, AT1G06030, AT1G06100, AT1G06630, AT1G06645, AT1G06650, AT1G06790, AT1G06980, AT1G06990, AT1G07100, AT1G07220,
AT1G07270, AT1G07280, AT1G07400, AT1G07480, AT1G07520, AT1G07680, AT1G07728, AT1G07850, AT1G07860, AT1G07870, AT1G08230, AT1G08315, AT1G08390, AT1G08440, AT1G09010, AT1G09230, AT1G09400, AT1G09480, AT1G09575, AT1G10020, AT1G10280, AT1G10330, AT1G10490, AT1G10640, AT1G10980,
AT1G10990, AT1G11040, AT1G11060, AT1G11090, AT1G11150, AT1G11340, AT1G11360, AT1G11410, AT1G11440, AT1G11740, AT1G11780, AT1G11920, AT1G11940, AT1G11950, AT1G12020, AT1G12130, AT1G12211, AT1G12667, AT1G12938, AT1G13230, AT1G13380, AT1G13448, AT1G13609, AT1G13810, AT1G13940,
AT1G14210, AT1G14250, AT1G14260, AT1G14330, AT1G14345, AT1G14430, AT1G14600, AT1G14730, AT1G14780, AT1G14820, AT1G14890, AT1G14930, AT1G15060, AT1G15240, AT1G15415, AT1G15430, AT1G15450, AT1G15530, AT1G15540, AT1G15610, AT1G15670, AT1G15825, AT1G16270, AT1G16320, AT1G16480,
AT1G16500, AT1G16510, AT1G16515, AT1G16570, AT1G16700, AT1G17270, AT1G17400, AT1G17430, AT1G17500, AT1G17540, AT1G17830, AT1G17850, AT1G18120, AT1G18265, AT1G18415, AT1G18420, AT1G19000, AT1G19030, AT1G19115, AT1G19260, AT1G19290, AT1G19310, AT1G19320, AT1G19380, AT1G19390,
AT1G19396, AT1G19480, AT1G19540, AT1G19740, AT1G19830, AT1G20520, AT1G20530, AT1G20550, AT1G20735, AT1G20750, AT1G20795, AT1G20940, AT1G20950, AT1G21000, AT1G21090, AT1G21340, AT1G21400, AT1G21480, AT1G21490, AT1G21528, AT1G21530, AT1G21550, AT1G21560, AT1G21580, AT1G21590,
AT1G21680, AT1G21940, AT1G22030, AT1G22160, AT1G22330, AT1G22460, AT1G22490, AT1G22550, AT1G22570, AT1G22580, AT1G22690, AT1G22800, AT1G23200, AT1G23205, AT1G23390, AT1G23440, AT1G23500, AT1G23580, AT1G23640, AT1G23710, AT1G23850, AT1G23965, AT1G24130, AT1G24267, AT1G24310,
AT1G24350, AT1G24485, AT1G24530, AT1G25375, AT1G25400, AT1G25460, AT1G25530, AT1G26090, AT1G26100, AT1G26140, AT1G26170, AT1G26190, AT1G26470, AT1G26900, AT1G27060, AT1G27120, AT1G27170, AT1G27480, AT1G27490, AT1G27670, AT1G27750, AT1G27752, AT1G27900, AT1G28020, AT1G28030,
AT1G28040, AT1G28080, AT1G28281, AT1G28323, AT1G28375, AT1G28400, AT1G28570, AT1G28591, AT1G28600, AT1G28630, AT1G28640, AT1G28660, AT1G29041, AT1G29080, AT1G29090, AT1G29100, AT1G29110, AT1G29180, AT1G29240, AT1G29290, AT1G29660, AT1G29680, AT1G29720, AT1G29850, AT1G29965,
AT1G30030, AT1G30190, AT1G30280, AT1G30340, AT1G30475, AT1G30700, AT1G30720, AT1G30730, AT1G30925, AT1G31030, AT1G31080, AT1G31274, AT1G31300, AT1G31335, AT1G31450, AT1G31550, AT1G31690, AT1G31780, AT1G31840, AT1G31935, AT1G31990, AT1G32120, AT1G32172, AT1G32190, AT1G32420,
AT1G32460, AT1G32950, AT1G33080, AT1G33270, AT1G33290, AT1G33350, AT1G33380, AT1G33470, AT1G33500, AT1G33660, AT1G33670, AT1G33760, AT1G33811, AT1G33840, AT1G33860, AT1G33930, AT1G34030, AT1G34150, AT1G34160, AT1G34630, AT1G35537, AT1G35550, AT1G35660, AT1G36050, AT1G36060,
AT1G36070, AT1G36200, AT1G37120, AT1G38630, AT1G42480, AT1G43245, AT1G43600, AT1G43886, AT1G43895, AT1G44120, AT1G44180, AT1G44191, AT1G44820, AT1G44830, AT1G44940, AT1G45150, AT1G45230, AT1G45545, AT1G47271, AT1G47497, AT1G47606, AT1G47610, AT1G47783, AT1G47980, AT1G48190,
AT1G48315, AT1G48740, AT1G48780, AT1G48960, AT1G48980, AT1G49110, AT1G49140, AT1G49230, AT1G49350, AT1G49450, AT1G49460, AT1G49520, AT1G49570, AT1G49750, AT1G49830, AT1G50020, AT1G50040, AT1G50380, AT1G50732, AT1G50750, AT1G51035, AT1G51130, AT1G51160, AT1G51250, AT1G51270,
AT1G51410, AT1G51670, AT1G51790, AT1G51810, AT1G52140, AT1G52211, AT1G52315, AT1G52530, AT1G52660, AT1G52750, AT1G52810, AT1G52942, AT1G52960, AT1G53200, AT1G53290, AT1G53370, AT1G53635, AT1G53820, AT1G53980, AT1G54120, AT1G54200, AT1G54220, AT1G54280, AT1G54355, AT1G54385,
AT1G54520, AT1G54650, AT1G54840, AT1G54870, AT1G54880, AT1G55210, AT1G55260, AT1G55280, AT1G55380, AT1G55440, AT1G55660, AT1G55700, AT1G55770, AT1G55790, AT1G55830, AT1G55964, AT1G56020, AT1G56040, AT1G56085, AT1G56140, AT1G56150, AT1G56320, AT1G56345, AT1G56420, AT1G56470,
AT1G56500, AT1G56620, AT1G56670, AT1G56700, AT1G56710, AT1G57570, AT1G57670, AT1G57790, AT1G58037, AT1G58280, AT1G58420, AT1G59453, AT1G59950, AT1G59970, AT1G60010, AT1G60070, AT1G60320, AT1G60420, AT1G60520, AT1G60590, AT1G60670, AT1G61050, AT1G61090, AT1G61100, AT1G61150,
AT1G61160, AT1G61260, AT1G61360, AT1G61540, AT1G61660, AT1G61750, AT1G61780, AT1G61830, AT1G62090, AT1G62240, AT1G62270, AT1G62301, AT1G62333, AT1G62490, AT1G62500, AT1G62730, AT1G62780, AT1G62950, AT1G63100, AT1G63140, AT1G63340, AT1G63410, AT1G63420, AT1G63430, AT1G63600,
AT1G63770, AT1G63840, AT1G63850, AT1G63870, AT1G64065, AT1G64130, AT1G64385, AT1G64405, AT1G64490, AT1G64610, AT1G64625, AT1G64700, AT1G65032, AT1G65150, AT1G65180, AT1G65210, AT1G65481, AT1G65483, AT1G65560, AT1G65690, AT1G65810, AT1G65820, AT1G65850, AT1G66245, AT1G66260,
AT1G66553, AT1G66690, AT1G66760, AT1G66810, AT1G66820, AT1G67050, AT1G67328, AT1G67410, AT1G67510, AT1G67635, AT1G67700, AT1G67910, AT1G68180, AT1G68200, AT1G68220, AT1G68390, AT1G68400, AT1G68470, AT1G68490, AT1G68500, AT1G68526, AT1G68570, AT1G68620, AT1G68630, AT1G68700,
AT1G68710, AT1G68820, AT1G68845, AT1G68920, AT1G68980, AT1G69110, AT1G69470, AT1G69550, AT1G69610, AT1G69680, AT1G69760, AT1G69860, AT1G70020, AT1G70100, AT1G70209, AT1G70380, AT1G70600, AT1G70720, AT1G70740, AT1G70780, AT1G70782, AT1G70970, AT1G70985, AT1G71290, AT1G71410,
AT1G71430, AT1G72130, AT1G72140, AT1G72230, AT1G72240, AT1G72340, AT1G72410, AT1G72490, AT1G72500, AT1G72530, AT1G72760, AT1G72790, AT1G72810, AT1G72870, AT1G73200, AT1G73350, AT1G73380, AT1G73440, AT1G73460, AT1G73470, AT1G73550, AT1G73570, AT1G73580, AT1G73850, AT1G73860,
AT1G73875, AT1G73920, AT1G73950, AT1G73970, AT1G73980, AT1G74070, AT1G74300, AT1G74360, AT1G74470, AT1G74730, AT1G74780, AT1G74820, AT1G75000, AT1G75050, AT1G75090, AT1G75140, AT1G75170, AT1G75370, AT1G75388, AT1G75490, AT1G75530, AT1G75580, AT1G75640, AT1G75730, AT1G75770,
AT1G75960, AT1G76010, AT1G76020, AT1G76140, AT1G76210, AT1G76240, AT1G76250, AT1G76290, AT1G76360, AT1G76405, AT1G76460, AT1G76580, AT1G76590, AT1G76600, AT1G76830, AT1G76910, AT1G76920, AT1G76960, AT1G76980, AT1G77090, AT1G77200, AT1G77270, AT1G77280, AT1G77330, AT1G77640,
AT1G77750, AT1G77765, AT1G77800, AT1G77810, AT1G77910, AT1G77932, AT1G78020, AT1G78040, AT1G78070, AT1G78172, AT1G78190, AT1G78310, AT1G78400, AT1G78410, AT1G78420, AT1G78780, AT1G78820, AT1G78830, AT1G78910, AT1G78940, AT1G78990, AT1G79090, AT1G79130, AT1G79390, AT1G79420,
AT1G79510, AT1G79990, AT1G80325, AT1G80440, AT1G80450, AT1G80500, AT1G80630, AT1G80700, AT1G80831, AT1G80890, AT1G80980, AT2G01023, AT2G01080, AT2G01210, AT2G01220, AT2G01275, AT2G01580, AT2G01610, AT2G01640, AT2G01710, AT2G01800, AT2G01810, AT2G01990, AT2G02148, AT2G02620,
AT2G02835, AT2G03240, AT2G03410, AT2G03550, AT2G03667, AT2G03810, AT2G03910, AT2G03955, AT2G04100, AT2G04200, AT2G04220, AT2G04300, AT2G04360, AT2G04380, AT2G04540, AT2G04570, AT2G04740, AT2G04845, AT2G05025, AT2G05171, AT2G05260, AT2G05753, AT2G05820, AT2G05910, AT2G06045,
AT2G06296, AT2G06562, AT2G07000, AT2G07180, AT2G07360, AT2G07660, AT2G07687, AT2G07699, AT2G07711, AT2G07806, AT2G07811, AT2G07880, AT2G08986, AT2G09800, AT2G11210, AT2G11240, AT2G11330, AT2G12400, AT2G12680, AT2G12970, AT2G13350, AT2G13850, AT2G14160, AT2G14220, AT2G14460,
AT2G14520, AT2G14690, AT2G14700, AT2G14950, AT2G14980, AT2G15000, AT2G15260, AT2G15345, AT2G15440, AT2G15760, AT2G15880, AT2G16367, AT2G16380, AT2G16592, AT2G16594, AT2G16630, AT2G16660, AT2G16690, AT2G16730, AT2G16790, AT2G16990, AT2G17160, AT2G17280, AT2G17460, AT2G17490,
AT2G17525, AT2G17590, AT2G17760, AT2G18150, AT2G18560, AT2G18570, AT2G18735, AT2G18770, AT2G18969, AT2G19000, AT2G19010, AT2G19060, AT2G19200, AT2G19320, AT2G19410, AT2G19650, AT2G19806, AT2G19825, AT2G19850, AT2G19880, AT2G19980, AT2G20050, AT2G20100, AT2G20110, AT2G20480,
AT2G20710, AT2G20780, AT2G20790, AT2G20920, AT2G20921, AT2G20940, AT2G20950, AT2G21090, AT2G21220, AT2G21340, AT2G21520, AT2G21680, AT2G21720, AT2G21960, AT2G22180, AT2G22320, AT2G22345, AT2G22460, AT2G22530, AT2G22590, AT2G22620, AT2G22760, AT2G22795, AT2G22905, AT2G23020,
AT2G23060, AT2G23067, AT2G23160, AT2G23171, AT2G23210, AT2G23230, AT2G23440, AT2G23450, AT2G23790, AT2G23945, AT2G24130, AT2G24240, AT2G24285, AT2G24350, AT2G24395, AT2G24400, AT2G24440, AT2G24580, AT2G24670, AT2G24750, AT2G24810, AT2G24960, AT2G25120, AT2G25130, AT2G25312,
AT2G25420, AT2G25480, AT2G25690, AT2G25730, AT2G25790, AT2G26135, AT2G26360, AT2G26470, AT2G26720, AT2G26790, AT2G26840, AT2G26865, AT2G26920, AT2G27180, AT2G27240, AT2G27280, AT2G27320, AT2G27420, AT2G27680, AT2G27830, AT2G28060, AT2G28085, AT2G28120, AT2G28490, AT2G28540,
AT2G28605, AT2G28625, AT2G28660, AT2G28680, AT2G28710, AT2G28770, AT2G28780, AT2G28810, AT2G28920, AT2G28960, AT2G29620, AT2G29654, AT2G29930, AT2G30000, AT2G30060, AT2G30160, AT2G30310, AT2G30630, AT2G30830, AT2G30940, AT2G30985, AT2G31010, AT2G31140, AT2G31290, AT2G31335,
AT2G31345, AT2G31390, AT2G31520, AT2G31560, AT2G31625, AT2G31700, AT2G31790, AT2G31800, AT2G31990, AT2G32130, AT2G32220, AT2G32235, AT2G32380, AT2G32645, AT2G32750, AT2G32850, AT2G33010, AT2G33170, AT2G33220, AT2G33255, AT2G33280, AT2G33320, AT2G33350, AT2G33780, AT2G33850,
AT2G34010, AT2G34060, AT2G34350, AT2G34355, AT2G34360, AT2G34510, AT2G34990, AT2G35070, AT2G35080, AT2G35330, AT2G35345, AT2G35450, AT2G35490, AT2G35570, AT2G35615, AT2G35733, AT2G35945, AT2G36030, AT2G36053, AT2G36180, AT2G36295, AT2G36355, AT2G36430, AT2G36480, AT2G36540,
AT2G36550, AT2G36580, AT2G36670, AT2G36690, AT2G36730, AT2G36940, AT2G36950, AT2G37030, AT2G37035, AT2G37150, AT2G37290, AT2G37310, AT2G37400, AT2G37440, AT2G37600, AT2G37780, AT2G37880, AT2G37890, AT2G38000, AT2G38090, AT2G38152, AT2G38180, AT2G38350, AT2G38390, AT2G38410,
AT2G38500, AT2G38510, AT2G38520, AT2G38580, AT2G38820, AT2G38920, AT2G39420, AT2G39490, AT2G39690, AT2G40250, AT2G40260, AT2G40400, AT2G40440, AT2G40500, AT2G40620, AT2G41000, AT2G41060, AT2G41130, AT2G41150, AT2G41231, AT2G41250, AT2G41380, AT2G41410, AT2G41450, AT2G41550,
AT2G41710, AT2G41790, AT2G41810, AT2G41820, AT2G41890, AT2G41960, AT2G42150, AT2G42270, AT2G42290, AT2G42320, AT2G42350, AT2G42450, AT2G42560, AT2G42670, AT2G42750, AT2G42955, AT2G42960, AT2G43150, AT2G43310, AT2G43450, AT2G43470, AT2G43480, AT2G43795, AT2G43860, AT2G43890,
AT2G44030, AT2G44070, AT2G44210, AT2G44240, AT2G44300, AT2G44380, AT2G44390, AT2G44430, AT2G44530, AT2G44670, AT2G44798, AT2G44940, AT2G44995, AT2G45040, AT2G45220, AT2G45315, AT2G45540, AT2G45590, AT2G45610, AT2G45720, AT2G45750, AT2G45840, AT2G45860, AT2G46060, AT2G46140,
AT2G46150, AT2G46490, AT2G46493, AT2G46572, AT2G46780, AT2G46910, AT2G46915, AT2G46940, AT2G46995, AT2G47210, AT2G47280, AT2G47485, AT2G47530, AT2G47540, AT2G47820, AT2G47830, AT2G47850, AT2G47890, AT2G47970, AT2G48020, AT2G48030, AT2G48090, AT2G48160, AT3G01085, AT3G01300,
AT3G01311, AT3G01450, AT3G01590, AT3G01690, AT3G01810, AT3G01820, AT3G02125, AT3G02160, AT3G02190, AT3G02290, AT3G02430, AT3G02710, AT3G02890, AT3G02910, AT3G03060, AT3G03290, AT3G03400, AT3G03670, AT3G03960, AT3G04010, AT3G04050, AT3G04170, AT3G04190, AT3G04200, AT3G04330,
AT3G04500, AT3G04750, AT3G04830, AT3G04840, AT3G04854, AT3G04970, AT3G04980, AT3G05080, AT3G05155, AT3G05170, AT3G05250, AT3G05260, AT3G05270, AT3G05602, AT3G05610, AT3G05730, AT3G05770, AT3G05937, AT3G05950, AT3G06019, AT3G06130, AT3G06145, AT3G06437, AT3G06450, AT3G06470,
AT3G06520, AT3G06590, AT3G06665, AT3G06690, AT3G06750, AT3G07070, AT3G07090, AT3G07260, AT3G07270, AT3G07300, AT3G07310, AT3G07340, AT3G07540, AT3G07710, AT3G07820, AT3G07830, AT3G08020, AT3G08505, AT3G08530, AT3G08810, AT3G08840, AT3G08943, AT3G08960, AT3G09030, AT3G09310,
AT3G09405, AT3G09450, AT3G09470, AT3G09505, AT3G09580, AT3G09870, AT3G09930, AT3G09960, AT3G09970, AT3G10116, AT3G10185, AT3G10200, AT3G10300, AT3G10460, AT3G10610, AT3G10720, AT3G10760, AT3G10910, AT3G10912, AT3G10986, AT3G11130, AT3G11385, AT3G11420, AT3G11460, AT3G11680,
AT3G11740, AT3G11770, AT3G12180, AT3G12410, AT3G12420, AT3G12470, AT3G12590, AT3G12730, AT3G12835, AT3G12840, AT3G12870, AT3G12900, AT3G12930, AT3G12970, AT3G13070, AT3G13210, AT3G13223, AT3G13277, AT3G13335, AT3G13432, AT3G13433, AT3G13590, AT3G13594, AT3G13610, AT3G13672,
AT3G13880, AT3G13898, AT3G13980, AT3G13990, AT3G14120, AT3G14220, AT3G14240, AT3G14360, AT3G14395, AT3G14517, AT3G14560, AT3G14710, AT3G15040, AT3G15090, AT3G15115, AT3G15240, AT3G15460, AT3G15530, AT3G15604, AT3G15870, AT3G15890, AT3G15935, AT3G15960, AT3G15970, AT3G16180,
AT3G16270, AT3G16280, AT3G16650, AT3G16800, AT3G17030, AT3G17060, AT3G17100, AT3G17152, AT3G17160, AT3G17250, AT3G17261, AT3G17350, AT3G17520, AT3G17720, AT3G17770, AT3G18020, AT3G18180, AT3G18190, AT3G18282, AT3G18360, AT3G18450, AT3G18530, AT3G18670, AT3G18779, AT3G18790,
AT3G18800, AT3G18930, AT3G18950, AT3G19035, AT3G19120, AT3G19200, AT3G19274, AT3G19320, AT3G19500, AT3G19550, AT3G19620, AT3G19680, AT3G19690, AT3G19895, AT3G19970, AT3G20015, AT3G20180, AT3G20220, AT3G20280, AT3G20300, AT3G20350, AT3G20460, AT3G20541, AT3G20610, AT3G20800,
AT3G20820, AT3G20850, AT3G20870, AT3G21050, AT3G21120, AT3G21140, AT3G21210, AT3G21295, AT3G21460, AT3G21470, AT3G21570, AT3G21610, AT3G21900, AT3G21910, AT3G21940, AT3G21985, AT3G22060, AT3G22072, AT3G22210, AT3G22240, AT3G22250, AT3G22410, AT3G22520, AT3G22540, AT3G22690,
AT3G22800, AT3G22937, AT3G22968, AT3G22970, AT3G23420, AT3G23633, AT3G23660, AT3G23760, AT3G23840, AT3G24030, AT3G24190, AT3G24460, AT3G24480, AT3G24506, AT3G24510, AT3G24517, AT3G24518, AT3G24612, AT3G24700, AT3G24710, AT3G24750, AT3G25210, AT3G25240, AT3G25590, AT3G25600,
AT3G25610, AT3G25660, AT3G25810, AT3G25870, AT3G25950, AT3G25990, AT3G26010, AT3G26700, AT3G26742, AT3G26922, AT3G27050, AT3G27327, AT3G27330, AT3G27570, AT3G27880, AT3G27900, AT3G28010, AT3G28200, AT3G28295, AT3G28321, AT3G28370, AT3G28412, AT3G28500, AT3G28710, AT3G28715,
AT3G28750, AT3G28770, AT3G28915, AT3G29037, AT3G29050, AT3G29120, AT3G29170, AT3G29635, AT3G29636, AT3G29660, AT3G29680, AT3G29725, AT3G29760, AT3G30580, AT3G30650, AT3G30841, AT3G30875, AT3G32050, AT3G32383, AT3G32940, AT3G32980, AT3G33055, AT3G33058, AT3G33205, AT3G41761,
AT3G41979, AT3G42180, AT3G42360, AT3G42770, AT3G42798, AT3G42850, AT3G43120, AT3G43220, AT3G43540, AT3G43670, AT3G43750, AT3G43826, AT3G44190, AT3G44370, AT3G44380, AT3G44428, AT3G44740, AT3G45020, AT3G45070, AT3G45160, AT3G45220, AT3G45252, AT3G45430, AT3G45490, AT3G45560,
AT3G45620, AT3G45638, AT3G45690, AT3G45910, AT3G45940, AT3G46070, AT3G46260, AT3G46280, AT3G46300, AT3G46310, AT3G46340, AT3G46382, AT3G46540, AT3G46960, AT3G47020, AT3G47130, AT3G47160, AT3G47180, AT3G47341, AT3G47400, AT3G47590, AT3G47630, AT3G47830, AT3G47940, AT3G48080,
AT3G48185, AT3G48298, AT3G48346, AT3G48380, AT3G48440, AT3G48510, AT3G48745, AT3G48860, AT3G48950, AT3G48970, AT3G48980, AT3G49051, AT3G49070, AT3G49130, AT3G49190, AT3G49210, AT3G49220, AT3G49340, AT3G49400, AT3G49550, AT3G49601, AT3G49630, AT3G49668, AT3G49950, AT3G50120,
AT3G50150, AT3G50160, AT3G50170, AT3G50320, AT3G50400, AT3G50420, AT3G50590, AT3G50610, AT3G50690, AT3G50710, AT3G50990, AT3G51090, AT3G51190, AT3G51360, AT3G51410, AT3G51470, AT3G51670, AT3G51870, AT3G51940, AT3G51980, AT3G51990, AT3G52210, AT3G52270, AT3G52360, AT3G52440,
AT3G52480, AT3G52500, AT3G52527, AT3G52830, AT3G52860, AT3G52870, AT3G53140, AT3G53190, AT3G53270, AT3G53470, AT3G53630, AT3G53668, AT3G53680, AT3G53940, AT3G53950, AT3G53990, AT3G54070, AT3G54100, AT3G54500, AT3G54680, AT3G55070, AT3G55140, AT3G55252, AT3G55390, AT3G55430,
AT3G55550, AT3G55570, AT3G55650, AT3G55720, AT3G55780, AT3G56030, AT3G56140, AT3G56210, AT3G56310, AT3G56330, AT3G56408, AT3G56580, AT3G56740, AT3G56780, AT3G56880, AT3G57030, AT3G57420, AT3G57460, AT3G57540, AT3G57620, AT3G57700, AT3G57750, AT3G57770, AT3G57780, AT3G57800,
AT3G57830, AT3G57880, AT3G57940, AT3G57980, AT3G58060, AT3G58130, AT3G58165, AT3G58180, AT3G58450, AT3G58570, AT3G58660, AT3G58760, AT3G58770, AT3G58795, AT3G59110, AT3G59630, AT3G59695, AT3G59850, AT3G59890, AT3G59980, AT3G60110, AT3G60164, AT3G60238, AT3G60270, AT3G60320,
AT3G60420, AT3G60490, AT3G60520, AT3G60540, AT3G60690, AT3G60730, AT3G60770, AT3G60910, AT3G60965, AT3G61020, AT3G61280, AT3G61320, AT3G61490, AT3G61571, AT3G61610, AT3G61690, AT3G61700, AT3G61755, AT3G61810, AT3G61820, AT3G61825, AT3G61826, AT3G61870, AT3G61920, AT3G62050,
AT3G62180, AT3G62285, AT3G62460, AT3G62560, AT3G62725, AT3G62735, AT3G62820, AT3G62890, AT3G62930, AT3G62950, AT3G63095, AT3G63240, AT3G63270, AT4G00124, AT4G00300, AT4G00305, AT4G00750, AT4G00780, AT4G00880, AT4G01140, AT4G01245, AT4G01280, AT4G01400, AT4G01455, AT4G01460,
AT4G01490, AT4G01505, AT4G01865, AT4G01870, AT4G01897, AT4G02170, AT4G02210, AT4G02340, AT4G02360, AT4G02580, AT4G02660, AT4G02740, AT4G02750, AT4G02820, AT4G02830, AT4G02940, AT4G03030, AT4G03150, AT4G03380, AT4G03490, AT4G03500, AT4G03823, AT4G04120, AT4G04130, AT4G04440,
AT4G04690, AT4G04692, AT4G04960, AT4G04985, AT4G05095, AT4G05360, AT4G05497, AT4G06598, AT4G06637, AT4G06684, AT4G06700, AT4G06702, AT4G07825, AT4G08110, AT4G08360, AT4G08395, AT4G08455, AT4G08510, AT4G08570, AT4G08602, AT4G08690, AT4G08868, AT4G08895, AT4G09430, AT4G09530,
AT4G09690, AT4G09870, AT4G10000, AT4G10060, AT4G10070, AT4G10130, AT4G10140, AT4G10320, AT4G10370, AT4G10390, AT4G10510, AT4G10530, AT4G10650, AT4G10690, AT4G10740, AT4G10780, AT4G10815, AT4G11160, AT4G11860, AT4G11870, AT4G11910, AT4G12130, AT4G12270, AT4G12290, AT4G12432,
AT4G12490, AT4G12545, AT4G13000, AT4G13050, AT4G13110, AT4G13263, AT4G13320, AT4G13470, AT4G13505, AT4G13600, AT4G13680, AT4G13710, AT4G13780, AT4G13840, AT4G13990, AT4G14149, AT4G14200, AT4G14230, AT4G14251, AT4G14520, AT4G14610, AT4G14740, AT4G14805, AT4G14820, AT4G14905,
AT4G14930, AT4G14970, AT4G14980, AT4G15070, AT4G15075, AT4G15120, AT4G15470, AT4G15475, AT4G15650, AT4G15660, AT4G15670, AT4G15690, AT4G15700, AT4G15740, AT4G15755, AT4G15930, AT4G15960, AT4G16165, AT4G16430, AT4G16460, AT4G16560, AT4G16580, AT4G16670, AT4G16745, AT4G16748,
AT4G16770, AT4G16810, AT4G16920, AT4G16935, AT4G17020, AT4G17080, AT4G17370, AT4G17390, AT4G17520, AT4G17565, AT4G17580, AT4G17670, AT4G17940, AT4G18090, AT4G18250, AT4G18340, AT4G18372, AT4G18380, AT4G18450, AT4G18540, AT4G18650, AT4G18670, AT4G18690, AT4G19130, AT4G19140
